# histone H2AK15 ubiquitin ligase activity

Organism: Canis lupus familiaris
Source: Gene Ontology annotations
Aspect: molecular function
Evidence codes: IEA electronic annotation

Catalysis of the transfer of a ubiquitin molecule to histone 2A at the lysine-15 residue.

Genes annotated directly (1):
- RNF168 (ring finger protein 168): enables, IEA

Identifier: GO:0140858
Synonyms: histone ubiquitin ligase activity (H2A-K15 specific)
Parent terms: is a histone H2A ubiquitin ligase activity
